Organism: Homo sapiens
Source: Harmonizome dataset GeneRIF Biological Term Annotations
Set type: biological term
Association: gene-biological term associations from literature-supported statements describing functions of genes
Measurement: association by literature curation

Genes (234):
ACSL5, ACTR2, AHI1, AIM2, AIMP1, AKT1, ALOX5, ANXA5, APC, APOH, BAD, BAG4, BAK1, BCAR1, BCL2, BID, BIRC7, BMP6, BSG, BST2, CAMK2G, CAPN1, CARD11, CASP2, CASP3,
CASP8, CASP9, CAT, CBL, CCL3, CCR5, CD247, CD28, CD47, CD82, CDC42SE2, CDCP1, CDKN1B, CEACAM1, CEBPB, CFLAR, CHUK, CIITA, CNN1, CNR2, CREBBP, CTLA4, CTNNB1, CTSB, CTSD,
CXCL12, CXCL6, CXCR4, CYTH1, DACT1, DIDO1, DNALI1, DOCK2, DRD1, DRD2, DRG2, E2F1, ECRG4, EEF1A1, EFNA1, EGR1, EIF2AK2, EPHA3, EPHB6, EZR, F2, FADD, FAS, FASLG, FGFR1,
FHL1, FLOT2, FN1, FOXP3, FPGS, FUT7, FYB1, GADD45GIP1, GFER, GRIA3, GZMA, GZMB, HCLS1, HLCS, HMGB1, HMOX1, HSD11B1, HSD17B1, HSP90AA1, HSPA4, ICAM1, ICAM3, IFNG, IKBKB, IKBKG,
IL18R1, IL1B, IL1RAP, IL2, IL2RA, IL32, IL36A, IL36B, IL36G, IL4, IL6, INPP5D, ITGA4, ITGB1, ITK, JAK3, JUN, KCNA3, KCNIP3, KCNK18, KCNN2, KIDINS220, KRAS, LAT, LAX1,
LCK, LCP2, LEF1, LGALS1, LGALS8, LGALS9, LTF, MAN2C1, MAP2K7, MAPK1, MAPK11, MAPK14, MAPK3, MAPK8, MERTK, MIR132, MMP2, MSN, MYC, MYL9, MZF1, NCAM1, NCK1, NEU3, NFE2L2,
NFKB1, NFKBIA, NOX1, NRAS, NUMA1, NUP153, NUP98, OLR1, ORAI1, PADI4, PANX1, PARD3, PBK, PDCD6, PDPK1, PIK3CA, PLAC8, PPIA, PPP1CA, PRKCB, PRKCD, PRKCQ, PRKD2, PROS1, PSMB5,
PTEN, PTGER3, PTGER4, PTGS2, PTK2, PTK2B, PTPN11, PTPN6, PTPRC, PYCARD, QARS, RAC2, RAF1, RAP1GDS1, RARA, RASGRP1, RBM5, RDX, RELA, RHOB, ROCK1, RPS6KB1, RPSA, SELPLG, SFTPA1,
SH2D3C, SHB, SHC1, SKP2, SLC22A16, SLC3A2, SLC5A6, SMARCA4, SMPD1, SOD2, SP1, SP3, SPN, SRP72, ST6GALNAC4, ST8SIA1, STAP2, STMN1, TCF4, TERT, TGM2, TNFSF10, TNFSF9, TOM1L1, TP73,
TPT1, TRPM2, TRPM7, UHRF1, VAV1, VCAM1, WAS, WWOX, ZAP70

Set: jurkat
